Organism: Saccharomyces cerevisiae S288C
Source: Alliance of Genome Resources disease annotations
Evidence codes: IEA electronic annotation

Associated genes (1):
- VPS30 (beclin 1): marker via orthology, IEA based on Becn1 (Rno)

Further genes annotated to more specific terms (2):
- MET12 (methylenetetrahydrofolate reductase (NAD(P)H) MET12)
- MET13 (methylenetetrahydrofolate reductase (NAD(P)H) MET13)

Disease: anterior ischemic optic neuropathy
Ischemic injury to the OPTIC NERVE which usually affects the OPTIC DISK (optic neuropathy, anterior ischemic) and less frequently the retrobulbar portion of the nerve (optic neuropathy, posterior ischemic). The injury results from occlusion of arterial blood supply which may result from TEMPORAL ARTERITIS; ATHEROSCLEROSIS; COLLAGEN DISEASES; EMBOLISM; DIABETES MELLITUS; and other conditions. The disease primarily occurs in the sixth decade or later and presents with the sudden onset of painless and usually severe monocular visual loss. Anterior ischemic optic neuropathy also features optic disk edema with microhemorrhages. The optic disk appears normal in posterior ischemic optic neuropathy. (Glaser, Neuro-Ophthalmology, 2nd ed, p135)
Identifier: DOID:12010
Synonyms: ischemic optic neuropathies; ischemic optic neuropathy; optic nerve ischemia; posterior ischemic optic neuropathy
Parent terms: is a vascular disease; is a optic nerve disease
Child terms with annotated genes: non-arteritic anterior ischemic optic neuropathy (2)
